# GO0015467 g protein activated inward rectifier potassium channel activity

Organism: Homo sapiens
Source: miEAA, miRWalk GO mature

microRNAs (4):
- hsa-miR-128-3p
- hsa-miR-132-3p
- hsa-miR-148b-3p
- hsa-miR-335-5p
